GO0006270 dna replication initiation
Homo sapiens, miEAA, miRWalk GO mature

microRNAs (73):
hsa-let-7b hsa-let-7b-5p hsa-miR-1-3p hsa-miR-100-5p hsa-miR-103a-3p hsa-miR-106b-5p hsa-miR-107 hsa-miR-1180-3p hsa-miR-122-5p hsa-miR-1226-3p hsa-miR-124-3p hsa-miR-125b-5p hsa-miR-126-3p hsa-miR-1260b hsa-miR-1296-5p hsa-miR-146a-5p hsa-miR-151a-3p hsa-miR-15a-5p hsa-miR-15b-5p hsa-miR-16-5p hsa-miR-183-5p hsa-miR-185-5p hsa-miR-186-5p hsa-miR-18a-5p hsa-miR-1914-5p
hsa-miR-192-5p hsa-miR-193b-3p hsa-miR-195-5p hsa-miR-196a-5p hsa-miR-197-3p hsa-miR-200a-3p hsa-miR-200b-3p hsa-miR-200c-3p hsa-miR-20a-5p hsa-miR-21-5p hsa-miR-215-5p hsa-miR-222-3p hsa-miR-24-3p hsa-miR-25-3p hsa-miR-26a-5p hsa-miR-26b-5p hsa-miR-30a-5p hsa-miR-30b-5p hsa-miR-31-3p hsa-miR-31-5p hsa-miR-32-5p hsa-miR-320a-3p hsa-miR-324-3p hsa-miR-324-5p hsa-miR-342-5p
hsa-miR-34a-5p hsa-miR-34b-5p hsa-miR-34c-5p hsa-miR-423-3p hsa-miR-424-5p hsa-miR-449a hsa-miR-449b-5p hsa-miR-455-3p hsa-miR-484 hsa-miR-500a-5p hsa-miR-501-3p hsa-miR-503-5p hsa-miR-505-3p hsa-miR-615-3p hsa-miR-877-5p hsa-miR-885-5p hsa-miR-92a-3p hsa-miR-92b-3p hsa-miR-93-3p hsa-miR-93-5p hsa-miR-98-5p hsa-miR-99a-5p hsa-miR-99b-5p
